Organism: Homo sapiens
Source: miEAA, NPInter mature

microRNAs (145):
- hsa-miR-100-3p
- hsa-miR-101-3p
- hsa-miR-103a-2-5p
- hsa-miR-105-3p
- hsa-miR-106a-3p
- hsa-miR-107
- hsa-miR-1179
- hsa-miR-1197
- hsa-miR-1200
- hsa-miR-1225-3p
- hsa-miR-1226-3p
- hsa-miR-1229-3p
- hsa-miR-1246
- hsa-miR-1263
- hsa-miR-1265
- hsa-miR-1276
- hsa-miR-129-2-3p
- hsa-miR-1290
- hsa-miR-1292-5p
- hsa-miR-130a-3p
- hsa-miR-130b-3p
- hsa-miR-132-3p
- hsa-miR-142-3p
- hsa-miR-144-3p
- hsa-miR-145-3p
- hsa-miR-146a-3p
- hsa-miR-150-3p
- hsa-miR-153-3p
- hsa-miR-16-2-3p
- hsa-miR-181a-2-3p
- hsa-miR-188-3p
- hsa-miR-195-3p
- hsa-miR-196b-3p
- hsa-miR-197-3p
- hsa-miR-199a-5p
- hsa-miR-19a-3p
- hsa-miR-19b-1-5p
- hsa-miR-200a-3p
- hsa-miR-200b-3p
- hsa-miR-200b-5p
- hsa-miR-200c-3p
- hsa-miR-204-5p
- hsa-miR-21-3p
- hsa-miR-211-5p
- hsa-miR-2110
- hsa-miR-2113
- hsa-miR-2116-3p
- hsa-miR-212-5p
- hsa-miR-219a-2-3p
- hsa-miR-2277-3p
- hsa-miR-23a-3p
- hsa-miR-23b-3p
- hsa-miR-23c
- hsa-miR-24-1-5p
- hsa-miR-24-2-5p
- hsa-miR-298
- hsa-miR-29a-3p
- hsa-miR-29b-2-5p
- hsa-miR-29c-3p
- hsa-miR-300
- hsa-miR-301a-3p
- hsa-miR-301b-3p
- hsa-miR-3065-3p
- hsa-miR-3120-3p
- hsa-miR-3121-3p
- hsa-miR-3130-3p
- hsa-miR-3133
- hsa-miR-3144-3p
- hsa-miR-3147
- hsa-miR-3179
- hsa-miR-323a-3p
- hsa-miR-335-3p
- hsa-miR-338-3p
- hsa-miR-33a-3p
- hsa-miR-365a-3p
- hsa-miR-376a-5p
- hsa-miR-380-3p
- hsa-miR-381-3p
- hsa-miR-384
- hsa-miR-409-3p
- hsa-miR-412-3p
- hsa-miR-421
- hsa-miR-4252
- hsa-miR-4263
- hsa-miR-4271
- hsa-miR-4282
- hsa-miR-4283
- hsa-miR-4284
- hsa-miR-4287
- hsa-miR-429
- hsa-miR-4295
- hsa-miR-4298
- hsa-miR-4307
- hsa-miR-4310
- hsa-miR-4311
- hsa-miR-4313
- hsa-miR-432-3p
- hsa-miR-4324
- hsa-miR-4325
- hsa-miR-4458
- hsa-miR-449b-3p
- hsa-miR-4500
- hsa-miR-450b-3p
- hsa-miR-454-3p
- hsa-miR-4676-3p
- hsa-miR-495-3p
- hsa-miR-514a-3p
- hsa-miR-514b-3p
- hsa-miR-526b-3p
- hsa-miR-539-5p
- hsa-miR-542-3p
- hsa-miR-545-3p
- hsa-miR-548b-3p
- hsa-miR-548c-3p
- hsa-miR-548k
- hsa-miR-550a-3p
- hsa-miR-563
- hsa-miR-567
- hsa-miR-5688
- hsa-miR-571
- hsa-miR-574-3p
- hsa-miR-578
- hsa-miR-580-3p
- hsa-miR-582-3p
- hsa-miR-589-3p
- hsa-miR-600
- hsa-miR-605-5p
- hsa-miR-623
- hsa-miR-624-3p
- hsa-miR-625-3p
- hsa-miR-634
- hsa-miR-635
- hsa-miR-640
- hsa-miR-653-5p
- hsa-miR-7-1-3p
- hsa-miR-7-2-3p
- hsa-miR-770-5p
- hsa-miR-802
- hsa-miR-885-3p
- hsa-miR-892a
- hsa-miR-9-3p
- hsa-miR-936
- hsa-miR-939-5p
- hsa-miR-96-3p
- hsa-miR-99b-3p

microRNA set: ZMYM2
